Organism: Saccharomyces cerevisiae S288C
Source: Saccharomyces Genome Database phenotype annotations

Genes whose perturbation gives this phenotype (1):
- TRK1 (Trk1p): null, classical genetics, SDAP agar supplemented with KCl (100 mM) PMID:12535075

Phenotype: vegetative growth: decreased (lithium chloride)
Parent terms: is a vegetative growth: decreased
